Organism: Homo sapiens
Source: Harmonizome dataset GTEx Tissue-Specific Aging Signatures
Set type: tissue sample
Association: gene-tissue sample associations by differential expression of gene across tissue samples
Measurement: gene expression by RNA-seq

Increased expression (100):
NMRK1, SYT9-AS1, ZNF718, PNISR, SLC15A2, IFT172, LUC7L3, GSTM2, UPB1, LINC01460, ABHD14A, SMIM5, C16orf86, ENTPD3-AS1, TMC4, TP53TG1, RXRG, SPAG8, TSPEAR, OCEL1, MAGI2-AS3, EOLA2-DT, SNHG28, RFX3-DT, MAP3K4-AS1,
LY6S-AS1, KDSR-DT, DUT-AS1, OTULIN-DT, HEXD, ZNF76, PLEKHG4B, SRSF5, TSSK3, LINC01273, PEX6, IFT27, ING5, ZNF630, WDFY3-AS2, LINC01852, ZBED5-AS1, NAV2-AS2, ISYNA1, LMCD1-AS1, SPTBN5, SCOC-AS1, ZNF540, RFX1, TUBA8,
RPL23AP49, GPER1, LINC00310, SEC16B, SELENBP1, SHBG, PPP1R3E, OAZ2, EPB41L1, PPFIBP2, S100A14, TLR9, CT62, SMTN, LPCAT4, PTCH2, TSNAXIP1, SPMIP8, SYCE2, FBXW4, MHENCR, C2orf92, MSANTD7, ZNF511, EPOR,
ZKSCAN2-DT, CCDC180, LY6G5C, PROM2, ABHD1, TNN, FAM117A, ZNF594, RANBP3L, CAPN10, PROCA1, DDX17, CCDC159, UCKL1, HSF4, ZNF528-AS1, MGMT, BTBD2, RHBDL1, CCDC183, TOB1-AS1, ZNF358, GTF2IRD2B, IL15, LOC100506235

Decreased expression (97):
- UTP25 (UTP25 small subunit processome component)
- C6orf62 (chromosome 6 open reading frame 62)
- CD164 (CD164 molecule)
- NRAS (NRAS proto-oncogene, GTPase)
- TES (testin LIM domain protein)
- CDC42 (cell division cycle 42)
- NT5DC3 (5'-nucleotidase domain containing 3)
- CCT2 (chaperonin containing TCP1 subunit 2)
- VAMP7 (vesicle associated membrane protein 7)
- PLP2 (proteolipid protein 2)
- ACTR3 (actin related protein 3)
- AGFG1 (ArfGAP with FG repeats 1)
- MMP24 (matrix metallopeptidase 24)
- RRP12 (ribosomal RNA processing 12 homolog)
- MAP3K9 (mitogen-activated protein kinase kinase kinase 9)
- POLR1A (RNA polymerase I subunit A)
- RHOA (ras homolog family member A)
- PIGW (phosphatidylinositol glycan anchor biosynthesis class W)
- ATP6V1B2 (ATPase H+ transporting V1 subunit B2)
- MCFD2 (multiple coagulation factor deficiency 2, ER cargo receptor complex subunit)
- SPCS3 (signal peptidase complex subunit 3)
- CNIH4 (cornichon family member 4)
- ZPR1 (ZPR1 zinc finger)
- HSPA5 (heat shock protein family A (Hsp70) member 5)
- ARMC8 (armadillo repeat containing 8)
- PYROXD1 (pyridine nucleotide-disulphide oxidoreductase domain 1)
- COPA (coat protein complex I subunit alpha)
- IL1R2 (interleukin 1 receptor type 2)
- ATP2B4 (ATPase plasma membrane Ca2+ transporting 4)
- PAK2 (p21 (RAC1) activated kinase 2)
- STAM (signal transducing adaptor molecule)
- SRP72 (signal recognition particle 72)
- PTPRH (protein tyrosine phosphatase receptor type H)
- ACOT9 (acyl-CoA thioesterase 9)
- GBE1 (1,4-alpha-glucan branching enzyme 1)
- COPB1 (coat protein complex I subunit beta 1)
- AAGAB (alpha and gamma adaptin binding protein)
- MTPN (myotrophin)
- TMED2 (transmembrane p24 trafficking protein 2)
- TMED5 (transmembrane p24 trafficking protein 5)
- UTP14A (UTP14A small subunit processome component)
- RAB5A (RAB5A, member RAS oncogene family)
- MYADM (myeloid associated differentiation marker)
- LLPH (LLP homolog, long-term synaptic facilitation factor)
- YWHAG (tyrosine 3-monooxygenase/tryptophan 5-monooxygenase activation protein gamma)
- ARCN1 (archain 1 coat protein complex I subunit delta)
- TUBA1C (tubulin alpha 1c)
- SLC35F6 (solute carrier family 35 member F6)
- SLC35F5 (solute carrier family 35 member F5)
- GDI2 (GDP dissociation inhibitor 2)
- RAD9B (RAD9 checkpoint clamp component B)
- DHDDS (dehydrodolichyl diphosphate synthase subunit)
- CCDC6 (coiled-coil domain containing 6)
- NIFK (nucleolar protein interacting with the FHA domain of MKI67)
- MAP1B (microtubule associated protein 1B)
- ANKRD1 (ankyrin repeat domain 1)
- FSTL3 (follistatin like 3)
- RBM8A (RNA binding motif protein 8A)
- RIOK3 (RIO kinase 3)
- OXSR1 (oxidative stress responsive kinase 1)
- NSF (N-ethylmaleimide sensitive factor, vesicle fusing ATPase)
- KRT80 (keratin 80)
- TUBB3 (tubulin beta 3 class III)
- DLG1 (discs large MAGUK scaffold protein 1)
- TNC (tenascin C)
- RAP1GDS1 (Rap1 GTPase-GDP dissociation stimulator 1)
- SEL1L (SEL1L adaptor subunit of SYVN1 ubiquitin ligase)
- RAB11FIP5 (RAB11 family interacting protein 5)
- SUCO (SUN domain containing ossification factor)
- MAP1LC3B (microtubule associated protein 1 light chain 3 beta)
- ABHD5 (abhydrolase domain containing 5, lysophosphatidic acid acyltransferase)
- RRAGC (Ras related GTP binding C)
- MARCHF5 (membrane associated ring-CH-type finger 5)
- FCMR (Fc mu receptor)
- EIF1AX (eukaryotic translation initiation factor 1A X-linked)
- KRAS (KRas proto-oncogene, GTPase)
- PAICS (phosphoribosylaminoimidazole carboxylase and phosphoribosylaminoimidazolesuccinocarboxamide synthase)
- MAGT1 (magnesium transporter 1)
- TUBB6 (tubulin beta 6 class V)
- ACBD3 (acyl-CoA binding domain containing 3)
- CENPL (centromere protein L)
- SSR3 (signal sequence receptor subunit 3)
- FN1 (fibronectin 1)
- RPS6KC1 (ribosomal protein S6 kinase C1)
- ATF6 (activating transcription factor 6)
- YWHAZ (tyrosine 3-monooxygenase/tryptophan 5-monooxygenase activation protein zeta)
- SARS1 (seryl-tRNA synthetase 1)
- SLC7A1 (solute carrier family 7 member 1)
- SH3GLB1 (SH3 domain containing GRB2 like, endophilin B1)
- SPRED3 (sprouty related EVH1 domain containing 3)
- RINT1 (RAD50 interactor 1)
- RHEB (Ras homolog, mTORC1 binding)
- SEC31A (SEC31 homolog A, COPII component)
- TRMT6 (tRNA methyltransferase 6 non-catalytic subunit)
- APMAP (adipocyte plasma membrane associated protein)
- KHDRBS1 (KH RNA binding domain containing, signal transduction associated 1)
- ALG9 (ALG9 alpha-1,2-mannosyltransferase)

Gene list: GTEx Heart 20-29 vs 30-39
aging signature described by "GTEx [Tissue] [Background Age] vs [Sample Age]" (Genotype Tissue Expression)
